# negative regulation of epithelial cell migration

Organism: Homo sapiens
Source: Gene Ontology annotations
Aspect: biological process
Evidence codes: IDA direct assay; IEA electronic annotation; IGI genetic interaction; IMP mutant phenotype; ISS sequence or structural similarity; TAS traceable author statement

Any process that stops, prevents, or reduces the frequency, rate or extent of epithelial cell migration.

Genes annotated directly (16):
- ADIPOR1 (adiponectin receptor 1): involved in, IMP PMID:23776679
- CD63 (CD63 molecule): involved in, IEA
- CORO1C (coronin 1C): involved in, IMP (occurs in intestinal epithelial cell) PMID:19913511
- DAB2IP (DAB2 interacting protein): involved in, IMP PMID:20080667; TAS PMID:20080667
- DUSP10 (dual specificity phosphatase 10): involved in, ISS (occurs in colon); IEA
- EVL (Enah/Vasp-like): involved in, IMP PMID:23153535
- IL4 (interleukin 4): involved in, IDA PMID:11698262
- MARVELD3 (MARVEL domain containing 3): acts upstream of or within, IMP PMID:24567356
- MCC (MCC regulator of Wnt signaling pathway): involved in, IMP PMID:19555689
- MIR130A (microRNA 130a): acts upstream of, IGI with SMAD4 (part of negative regulation of epithelial to mesenchymal transition) PMID:30741461
- MIR379 (microRNA 379): involved in, IDA (part of negative regulation of epithelial to mesenchymal transition) PMID:26944318
- PFN2 (profilin 2): involved in, IMP PMID:23153535; IEA
- PTPN23 (protein tyrosine phosphatase non-receptor type 23): involved in, IMP PMID:21724833
- PTPRG (protein tyrosine phosphatase receptor type G): involved in, IMP PMID:21724833
- PTPRR (protein tyrosine phosphatase receptor type R): involved in, IMP PMID:21724833
- TACSTD2 (tumor associated calcium signal transducer 2): involved in, ISS; IEA

Further genes annotated to more specific terms (2):
EPPK1, PTEN

Identifier: GO:0010633
Parent terms: is a regulation of epithelial cell migration; is a negative regulation of cell migration; is a negative regulation of multicellular organismal process
Regulates: negatively regulates epithelial cell migration
Child terms with annotated genes: negative regulation of keratinocyte migration (2)
